Organism: Canis lupus familiaris
Source: Gene Ontology annotations
Aspect: biological process
Evidence codes: IEA electronic annotation

Genes annotated directly (3):
- ATP8B1 (ATPase phospholipid transporting 8B1): involved in, IEA
- NEUROG1 (neurogenin 1): involved in, IEA
- TIFAB (TIFA inhibitor): involved in, IEA

GO term: vestibulocochlear nerve formation
The process that gives rise to the vestibulocochlear nerve. This process pertains to the initial formation of a structure from unspecified parts. This sensory nerve innervates the membranous labyrinth of the inner ear. The vestibular branch innervates the vestibular apparatus that senses head position changes relative to gravity. The auditory branch innervates the cochlear duct, which is connected to the three bony ossicles which transduce sound waves into fluid movement in the cochlea.
Identifier: GO:0021650
Parent terms: is a cranial nerve formation; part of vestibulocochlear nerve morphogenesis
